Organism: Homo sapiens
Source: Probes & Drugs

Targets (8):
- TSHR (thyroid stimulating hormone receptor): biochemical pActivity 5.4
- MEN1 (menin 1): biochemical pActivity 4.4
- GABBR1 (gamma-aminobutyric acid type B receptor subunit 1): biochemical pActivity 5.75
- GABBR2 (gamma-aminobutyric acid type B receptor subunit 2): biochemical pActivity 5.75
- KMT2A (lysine methyltransferase 2A): biochemical pActivity 4.4
- THRB (thyroid hormone receptor beta): biochemical pActivity 4.05
- LMNA (lamin A/C): biochemical pActivity 5.6
- CYP2C9 (cytochrome P450 family 2 subfamily C member 9): biochemical pActivity 4.4

Compound: L-Baclofen
